GO term: 4-hydroxyphenylpyruvate dioxygenase activity
Species: Homo sapiens
Database: Gene Ontology annotations
Description: Catalysis of the reaction: 4-hydroxyphenylpyruvate + O2 = homogentisate + CO2.
Identifier: GO:0003868
Parent terms: is a oxidoreductase activity, acting on single donors with incorporation of molecular oxygen, incorporation of two atoms of oxygen
Aspect: molecular function
Evidence codes: IBA biological aspect of ancestor; IDA direct assay; IEA electronic annotation; ISS sequence or structural similarity

Genes annotated directly (2):
- HPD (4-hydroxyphenylpyruvate dioxygenase): enables, IDA PMID:1339442; IDA PMID:31537781; IDA PMID:34047349; IEA; 2 more
- HPDL (4-hydroxyphenylpyruvate dioxygenase like): enables, IEA
